Organism: Homo sapiens
Source: Enrichr library Orphanet Augmented 2021
Set type: genes associated with a disease
Resource: http://www.orphadata.org/

Genes (101):
AKNA ANKHD1 ARHGAP30 ARHGAP9 ARRB2 ASCC2 ATG16L2 ATXN7 BICRAL BIN2 BRD2 C1orf162 CASC3 CD37 CDC42SE1 CLK2 CLK3 CORO1A CRTC2 CTC1 CYTH1 DENND4B DEPDC5 DGKD EIF4ENIF1
EPB41 EPS15L1 EZH1 FAM157A FAM193A FBRS FBXO7 FGD3 FMNL1 GATAD2B GGA3 GIT2 GON4L GRK2 GTF2IP20 ITGAL KANSL1 KDM6B LRCH4 LRRC37A2 LRRC37B MAN2A2 MARF1 MAST3 MAU2
MEF2D MRTFA MTMR14 MTMR3 MYO1G NBEAL2 NCF1 NCF1B NFYC NPIPB3 NPIPB5 NUP214 NXF1 PCIF1 PHF12 PHF21A PHF8 PI4KB PRPF3 PRR14 PTK2B RASSF5 RBM33 RCOR3 RNF10
RUBCN SCAF4 SEMA4D SETDB1 SF1 SIK3 SMAP2 SMG7 SP2 SSH2 TMC8 TRAPPC9 UIMC1 USP4 VPS11 WAC WAS WASH6P WWP2 XPO6 YY1AP1 ZNF276 ZNF335 ZNF384 ZNF592
ZRSR2

Set: Grange syndrome ORPHA:79094
